SLC39A10
Homo sapiens, Harmonizome dataset Pathway Commons Protein-Protein Interactions

solute carrier family 39 (zinc transporter), member 10. Zinc is an essential cofactor for hundreds of enzymes. It is involved in protein, nucleic acid, carbohydrate, and lipid metabolism, as well as in the control of gene transcription, growth, development, and differentiation. SLC39A10 belongs to a subfamily of proteins that show structural characteristics of zinc transporters (Taylor and Nicholson, 2003 [PubMed 12659941]).[supplied by OMIM, Mar 2008] (NCBI Entrez Gene Database, 57181)

Link: http://www.ncbi.nlm.nih.gov/gene/57181
Set type: interacting protein
Association: protein-protein associations from low-throughput or high-throughput protein-protein interaction data
Measurement: association by data aggregation

Genes (2):
- UBC (ubiquitin C)
- ELAVL1 (ELAV like RNA binding protein 1)
